Organism: Homo sapiens
Source: CellMarker 2.0
Tissue: Ovary
Condition: Ovarian Cancer

Marker genes (1):
- CD33 (CD33 molecule): experiment (PMID 30713791)

Cell type: Myeloid cell, Ovary, Ovarian Cancer
Cell Ontology: CL:0000763
Papers: Immune profiling and identification of prognostic immune-related risk factors in human ovarian cancer. Oncoimmunology 2019 (PMID 30713791)
